lymphocyte aggregation
Homo sapiens, Harmonizome dataset GO Biological Process Annotations 2015

The adhesion of one lymphocyte to one or more other lymphocytes via adhesion molecules. (Gene Ontology, GO_0071593)

Link: http://amigo.geneontology.org/amigo/term/GO:0071593
Set type: biological process

Genes (201):
ABL1, ABL2, ADA, ADAM17, ANXA1, APC, ATP7A, AZI2, B2M, BATF, BAX, BCL11A, BCL11B, BCL2, BCL3, BLK, BLM, BRAF, BTN3A1, CADM1, CASP8, CBLB, CCND3, CD151, CD1C,
CD2, CD276, CD28, CD3D, CD3E, CD3G, CD4, CD7, CD80, CD86, CD8A, CD8B, CDK6, CHD7, CLEC4F, CLEC7A, CRIP3, CRTAM, CTNNB1, CTPS1, CXADR, CXCL12, CXCR4, DDOST, DLG1,
DNAJA3, DOCK2, DOCK8, DPP4, EGR1, ELF4, EOMES, F2RL1, FADD, FKBP1A, FKBP1B, FOXP1, FOXP3, FUT7, FYN, FZD5, FZD7, FZD8, GATA3, GIMAP1, GLI3, HLA-E, HSH2D, HSPD1, ICAM1,
IFNA10, IFNA14, IFNA16, IFNA17, IFNA21, IFNA4, IFNA5, IFNA6, IFNA7, IFNA8, IFNAR1, IFNB1, IFNE, IFNG, IFNK, IFNW1, IKZF1, IL12B, IL15, IL18R1, IL2, IL23A, IL4, IL7R, INS,
IRF1, IRF4, ITGAD, ITGAL, ITGAM, ITGB2, ITK, JAG2, JAML, JMJD6, KIF13B, KIT, LAT, LCK, LCP1, LEF1, LIG4, LILRB1, MAFB, MALT1, MICA, MICB, MPZL2, NCK1, NCK2,
NCOR1, NCSTN, NEDD4, NHEJ1, NKAP, NKX2-3, NLRC3, P2RX7, PATZ1, PAX1, PIK3CD, PIK3CG, PKNOX1, PPP3CA, PPP3CB, PREX1, PRKDC, PRLR, PSEN1, PSEN2, PSMB10, PTGER4, PTPN2, PTPN22, PTPRC,
RAB27A, RAC2, RAG1, RAG2, RC3H1, RC3H2, RELB, RHOH, RIPK2, RIPK3, RORA, RORC, RPL22, RPS6, RSAD2, RUNX2, SATB1, SEMA4A, SHH, SLA2, SLC11A1, SMAD3, SOX4, SP3, STAT5A,
STAT5B, STK10, STOML2, STX11, TBX21, TCF3, TCF7, TGFB1, TNFRSF4, TNFSF14, TNFSF18, TNFSF4, TNFSF8, TP53, TREML2, TXK, VAV1, WAS, WNT1, WNT4, XRCC4, ZAP70, ZBTB1, ZBTB32, ZFP36L1,
ZFP36L2
